nuclear transcription factor complex
Homo sapiens, Harmonizome dataset COMPARTMENTS Text-mining Protein Localization Evidence Scores

A protein complex, located in the nucleus, that is capable of associating with DNA by direct binding, or via other DNA-binding proteins or complexes, and regulating transcription. (Gene Ontology, GO_0044798)

Set type: cellular component
Association: protein-cellular component associations from automated text-mining of biomedical literature
Measurement: association by text-mining

Genes (20):
- CDK8 (cyclin dependent kinase 8)
- MED12 (mediator complex subunit 12)
- SUPT7L (SPT7 like, STAGA complex subunit gamma)
- CCNC (cyclin C)
- CDK19 (cyclin dependent kinase 19)
- MED13 (mediator complex subunit 13)
- MED17 (mediator complex subunit 17)
- MED16 (mediator complex subunit 16)
- TRRAP (transformation/transcription domain associated protein)
- MED15 (mediator complex subunit 15)
- BAZ1A (bromodomain adjacent to zinc finger domain 1A)
- CDK11A (cyclin dependent kinase 11A)
- DHDH (dihydrodiol dehydrogenase)
- TPH1 (tryptophan hydroxylase 1)
- KAT2B (lysine acetyltransferase 2B)
- PF4 (platelet factor 4)
- SOX2 (SRY-box transcription factor 2)
- CCL3 (C-C motif chemokine ligand 3)
- NANOG (Nanog homeobox)
- TERT (telomerase reverse transcriptase)
